Set: PMC6547541-13059 2019 1713 MOESM2 ESM.xlsx-PageRank DN-Unnamed 79
Species: Homo sapiens
Database: Enrichr library Rummagene signatures
Study: PMC6547541
Set type: gene sets mined from supplementary tables of open-access papers
Resource: https://rummagene.com/

Labelled down (34):
- TNIP2 (TNFAIP3 interacting protein 2)
- TAF15 (TATA-box binding protein associated factor 15)
- TRIM8 (tripartite motif containing 8)
- TARS2 (threonyl-tRNA synthetase 2, mitochondrial)
- RUVBL2 (RuvB like AAA ATPase 2)
- PIM1 (Pim-1 proto-oncogene, serine/threonine kinase)
- PLA2G1B (phospholipase A2 group IB)
- NACC1 (nucleus accumbens associated 1)
- TICAM1 (TIR domain containing adaptor molecule 1)
- U2AF2 (U2 small nuclear RNA auxiliary factor 2)
- TGIF2 (TGFB induced factor homeobox 2)
- PSMB10 (proteasome 20S subunit beta 10)
- SMARCB1 (SWI/SNF related BAF chromatin remodeling complex subunit B1)
- RB1CC1 (RB1 inducible coiled-coil 1)
- SIRT6 (sirtuin 6)
- REL (REL proto-oncogene, NF-kB subunit)
- SMARCD3 (SWI/SNF related BAF chromatin remodeling complex subunit D3)
- LTF (lactotransferrin)
- TIPARP (TCDD inducible poly(ADP-ribose) polymerase)
- NCOA2 (nuclear receptor coactivator 2)
- RNF41 (ring finger protein 41)
- WDR5 (WD repeat domain 5)
- SLC9A1 (solute carrier family 9 member A1)
- VTN (vitronectin)
- TRIM38 (tripartite motif containing 38)
- KIAA1958 (KIAA1958)
- SMAD6 (SMAD family member 6)
- TFE3 (transcription factor binding to IGHM enhancer 3)
- TCF3 (transcription factor 3)
- TNFRSF1B (TNF receptor superfamily member 1B)
- TAF6 (TATA-box binding protein associated factor 6)
- MAP2K3 (mitogen-activated protein kinase kinase 3)
- SATB1 (SATB homeobox 1)
- TOB2 (transducer of ERBB2, 2)
